Organism: Homo sapiens
Source: Harmonizome dataset HMDB Metabolites of Enzymes
Set type: metabolite
Association: protein-metabolite associations by manual literature curation
Measurement: association by literature curation

Genes (80):
ACAP1, ASAP1, ATP10A, ATP10B, ATP10D, ATP11A, ATP11B, ATP11C, ATP8A1, ATP8A2, ATP8B1, ATP8B2, ATP8B3, ATP8B4, ATP9A, CAVIN2, INPP5D, INPPL1, PIGA, PIGB, PIGC, PIGF, PIGG, PIGH, PIGL,
PIGM, PIGN, PIGO, PIGQ, PIGS, PIGT, PIGU, PIGV, PIGW, PIGX, PIGY, PIGZ, PIK3C3, PIK3CA, PIK3CB, PIK3CD, PIK3CG, PIP4P1, PIP4P2, PISD, PITPNA, PITPNB, PITPNC1, PITPNM1, PITPNM2,
PITPNM3, PLA1A, PLCB1, PLCB2, PLCB3, PLCB4, PLCD1, PLCD3, PLCD4, PLCE1, PLCG1, PLCG2, PLCH1, PLCH2, PLCXD1, PLCXD2, PLCXD3, PLCZ1, PLEKHA8, PLSCR1, PLSCR2, PLSCR3, PLSCR4, PLSCR5, PLTP,
PREX1, PTDSS1, PTDSS2, PTEN, TPTE2

Gene set: PIP(18:0/18:1(9Z))
Link: http://www.hmdb.ca/metabolites/HMDB09950
